Organism: Homo sapiens
Source: miEAA, GO Annotations indirect mature

microRNAs (712):
hsa-let-7a-2-3p, hsa-let-7a-5p, hsa-let-7b-5p, hsa-let-7c-3p, hsa-let-7c-5p, hsa-let-7g-3p, hsa-let-7i-5p, hsa-miR-1-3p, hsa-miR-101-3p, hsa-miR-103a-2-5p, hsa-miR-103a-3p, hsa-miR-106a-5p, hsa-miR-106b-3p, hsa-miR-106b-5p, hsa-miR-107, hsa-miR-10b-3p, hsa-miR-10b-5p, hsa-miR-1179, hsa-miR-1203, hsa-miR-1207-3p, hsa-miR-1207-5p, hsa-miR-122-5p, hsa-miR-1225-3p, hsa-miR-1226-3p, hsa-miR-1229-3p,
hsa-miR-1231, hsa-miR-1236-3p, hsa-miR-1237-3p, hsa-miR-1238-3p, hsa-miR-124-3p, hsa-miR-1247-3p, hsa-miR-1248, hsa-miR-1255a, hsa-miR-1255b-2-3p, hsa-miR-1255b-5p, hsa-miR-125a-5p, hsa-miR-125b-5p, hsa-miR-126-5p, hsa-miR-1264, hsa-miR-1266-5p, hsa-miR-1271-5p, hsa-miR-1272, hsa-miR-1277-3p, hsa-miR-1277-5p, hsa-miR-128-3p, hsa-miR-1285-3p, hsa-miR-1286, hsa-miR-129-5p, hsa-miR-1297, hsa-miR-1304-3p,
hsa-miR-1305, hsa-miR-1306-5p, hsa-miR-1307-3p, hsa-miR-130a-3p, hsa-miR-130a-5p, hsa-miR-130b-3p, hsa-miR-130b-5p, hsa-miR-1321, hsa-miR-1323, hsa-miR-133a-3p, hsa-miR-1343-5p, hsa-miR-135a-5p, hsa-miR-135b-3p, hsa-miR-135b-5p, hsa-miR-136-3p, hsa-miR-137-3p, hsa-miR-138-5p, hsa-miR-139-3p, hsa-miR-139-5p, hsa-miR-140-3p, hsa-miR-143-3p, hsa-miR-143-5p, hsa-miR-144-3p, hsa-miR-145-5p, hsa-miR-146a-5p,
hsa-miR-148a-3p, hsa-miR-148a-5p, hsa-miR-148b-3p, hsa-miR-149-5p, hsa-miR-150-5p, hsa-miR-152-3p, hsa-miR-153-5p, hsa-miR-155-5p, hsa-miR-15a-5p, hsa-miR-15b-5p, hsa-miR-16-5p, hsa-miR-17-3p, hsa-miR-17-5p, hsa-miR-181a-5p, hsa-miR-181b-5p, hsa-miR-181c-5p, hsa-miR-181d-5p, hsa-miR-182-5p, hsa-miR-1827, hsa-miR-183-3p, hsa-miR-183-5p, hsa-miR-185-3p, hsa-miR-186-3p, hsa-miR-186-5p, hsa-miR-18a-5p,
hsa-miR-1908-5p, hsa-miR-1909-3p, hsa-miR-190a-3p, hsa-miR-191-3p, hsa-miR-191-5p, hsa-miR-1910-3p, hsa-miR-1915-3p, hsa-miR-192-3p, hsa-miR-192-5p, hsa-miR-193b-3p, hsa-miR-193b-5p, hsa-miR-195-5p, hsa-miR-196a-3p, hsa-miR-196a-5p, hsa-miR-197-3p, hsa-miR-1976, hsa-miR-199a-5p, hsa-miR-199b-5p, hsa-miR-19a-3p, hsa-miR-19b-3p, hsa-miR-200b-3p, hsa-miR-200c-3p, hsa-miR-203a-3p, hsa-miR-204-5p, hsa-miR-205-5p,
hsa-miR-206, hsa-miR-208a-5p, hsa-miR-208b-5p, hsa-miR-20a-5p, hsa-miR-20b-5p, hsa-miR-21-5p, hsa-miR-210-3p, hsa-miR-210-5p, hsa-miR-211-5p, hsa-miR-2117, hsa-miR-214-3p, hsa-miR-215-5p, hsa-miR-218-5p, hsa-miR-222-3p, hsa-miR-2276-3p, hsa-miR-2276-5p, hsa-miR-2277-3p, hsa-miR-2355-5p, hsa-miR-23a-3p, hsa-miR-23b-3p, hsa-miR-23c, hsa-miR-24-3p, hsa-miR-2467-3p, hsa-miR-2467-5p, hsa-miR-25-3p,
hsa-miR-25-5p, hsa-miR-2681-5p, hsa-miR-26a-5p, hsa-miR-26b-5p, hsa-miR-27b-3p, hsa-miR-296-3p, hsa-miR-296-5p, hsa-miR-298, hsa-miR-29b-1-5p, hsa-miR-29b-3p, hsa-miR-301a-3p, hsa-miR-301b-3p, hsa-miR-302a-3p, hsa-miR-302b-3p, hsa-miR-302c-3p, hsa-miR-302c-5p, hsa-miR-302d-3p, hsa-miR-302e, hsa-miR-302f, hsa-miR-3064-3p, hsa-miR-3064-5p, hsa-miR-3074-5p, hsa-miR-30a-3p, hsa-miR-30a-5p, hsa-miR-30b-5p,
hsa-miR-30c-5p, hsa-miR-30d-3p, hsa-miR-30d-5p, hsa-miR-30e-3p, hsa-miR-30e-5p, hsa-miR-31-5p, hsa-miR-3120-5p, hsa-miR-3121-3p, hsa-miR-3121-5p, hsa-miR-3124-3p, hsa-miR-3127-3p, hsa-miR-3128, hsa-miR-3133, hsa-miR-3135b, hsa-miR-3140-3p, hsa-miR-3140-5p, hsa-miR-3143, hsa-miR-3150a-5p, hsa-miR-3150b-5p, hsa-miR-3152-5p, hsa-miR-3153, hsa-miR-3158-5p, hsa-miR-3179, hsa-miR-3180, hsa-miR-3180-3p,
hsa-miR-3180-5p, hsa-miR-3184-5p, hsa-miR-3187-5p, hsa-miR-3188, hsa-miR-3191-5p, hsa-miR-3196, hsa-miR-32-3p, hsa-miR-32-5p, hsa-miR-3202, hsa-miR-320a-3p, hsa-miR-320b, hsa-miR-320c, hsa-miR-320d, hsa-miR-326, hsa-miR-330-5p, hsa-miR-335-3p, hsa-miR-335-5p, hsa-miR-338-3p, hsa-miR-339-3p, hsa-miR-342-5p, hsa-miR-345-3p, hsa-miR-34a-5p, hsa-miR-34b-3p, hsa-miR-34c-5p, hsa-miR-3605-3p,
hsa-miR-3606-3p, hsa-miR-3609, hsa-miR-3613-3p, hsa-miR-3614-5p, hsa-miR-3619-3p, hsa-miR-3619-5p, hsa-miR-3621, hsa-miR-3622a-3p, hsa-miR-3622a-5p, hsa-miR-3622b-3p, hsa-miR-3622b-5p, hsa-miR-363-3p, hsa-miR-3652, hsa-miR-3655, hsa-miR-3664-3p, hsa-miR-3665, hsa-miR-3666, hsa-miR-3667-3p, hsa-miR-367-3p, hsa-miR-3671, hsa-miR-3678-3p, hsa-miR-3680-3p, hsa-miR-3682-3p, hsa-miR-3689d, hsa-miR-3690,
hsa-miR-3691-3p, hsa-miR-3691-5p, hsa-miR-370-3p, hsa-miR-3714, hsa-miR-371a-3p, hsa-miR-372-3p, hsa-miR-372-5p, hsa-miR-373-3p, hsa-miR-374a-5p, hsa-miR-375-3p, hsa-miR-376b-5p, hsa-miR-376c-5p, hsa-miR-378g, hsa-miR-378j, hsa-miR-381-5p, hsa-miR-3919, hsa-miR-3923, hsa-miR-3924, hsa-miR-3929, hsa-miR-3942-3p, hsa-miR-3943, hsa-miR-3944-5p, hsa-miR-3960, hsa-miR-3975, hsa-miR-410-3p,
hsa-miR-412-3p, hsa-miR-423-5p, hsa-miR-424-5p, hsa-miR-4254, hsa-miR-4262, hsa-miR-4263, hsa-miR-4271, hsa-miR-4274, hsa-miR-4279, hsa-miR-4282, hsa-miR-4284, hsa-miR-4287, hsa-miR-4291, hsa-miR-4295, hsa-miR-4310, hsa-miR-4311, hsa-miR-4313, hsa-miR-4318, hsa-miR-4324, hsa-miR-4326, hsa-miR-4329, hsa-miR-4418, hsa-miR-4423-3p, hsa-miR-4424, hsa-miR-4429,
hsa-miR-4430, hsa-miR-4433a-3p, hsa-miR-4436b-5p, hsa-miR-4446-5p, hsa-miR-4447, hsa-miR-4450, hsa-miR-4452, hsa-miR-4463, hsa-miR-4465, hsa-miR-4467, hsa-miR-4468, hsa-miR-4469, hsa-miR-4472, hsa-miR-4474-3p, hsa-miR-4477a, hsa-miR-4477b, hsa-miR-4478, hsa-miR-448, hsa-miR-4480, hsa-miR-4485-5p, hsa-miR-4486, hsa-miR-4492, hsa-miR-4493, hsa-miR-4498, hsa-miR-449a,
hsa-miR-4505, hsa-miR-450a-1-3p, hsa-miR-450b-5p, hsa-miR-4510, hsa-miR-4514, hsa-miR-4517, hsa-miR-4518, hsa-miR-451a, hsa-miR-452-3p, hsa-miR-452-5p, hsa-miR-4530, hsa-miR-4533, hsa-miR-454-3p, hsa-miR-4635, hsa-miR-4636, hsa-miR-4638-5p, hsa-miR-4639-3p, hsa-miR-4649-3p, hsa-miR-4651, hsa-miR-4652-3p, hsa-miR-4659a-3p, hsa-miR-4659b-3p, hsa-miR-4664-5p, hsa-miR-4676-3p, hsa-miR-4678,
hsa-miR-4679, hsa-miR-4685-3p, hsa-miR-4690-3p, hsa-miR-4691-5p, hsa-miR-4692, hsa-miR-4693-5p, hsa-miR-4695-3p, hsa-miR-4698, hsa-miR-4699-3p, hsa-miR-4700-3p, hsa-miR-4706, hsa-miR-4707-5p, hsa-miR-4708-3p, hsa-miR-4709-5p, hsa-miR-4715-3p, hsa-miR-4716-3p, hsa-miR-4720-5p, hsa-miR-4722-5p, hsa-miR-4723-5p, hsa-miR-4725-3p, hsa-miR-4726-3p, hsa-miR-4733-5p, hsa-miR-4739, hsa-miR-4742-5p, hsa-miR-4743-3p,
hsa-miR-4743-5p, hsa-miR-4747-5p, hsa-miR-4749-3p, hsa-miR-4749-5p, hsa-miR-4752, hsa-miR-4753-3p, hsa-miR-4753-5p, hsa-miR-4755-5p, hsa-miR-4756-3p, hsa-miR-4756-5p, hsa-miR-4760-5p, hsa-miR-4763-3p, hsa-miR-4768-3p, hsa-miR-4768-5p, hsa-miR-4772-3p, hsa-miR-4774-3p, hsa-miR-4774-5p, hsa-miR-4778-3p, hsa-miR-4781-5p, hsa-miR-4782-5p, hsa-miR-4786-5p, hsa-miR-4793-3p, hsa-miR-4793-5p, hsa-miR-4799-3p, hsa-miR-4799-5p,
hsa-miR-4803, hsa-miR-483-3p, hsa-miR-483-5p, hsa-miR-484, hsa-miR-485-3p, hsa-miR-485-5p, hsa-miR-489-3p, hsa-miR-490-3p, hsa-miR-491-5p, hsa-miR-493-5p, hsa-miR-496, hsa-miR-497-3p, hsa-miR-497-5p, hsa-miR-498-5p, hsa-miR-499a-3p, hsa-miR-499b-3p, hsa-miR-5001-5p, hsa-miR-5003-3p, hsa-miR-5003-5p, hsa-miR-5006-3p, hsa-miR-5011-5p, hsa-miR-502-5p, hsa-miR-504-3p, hsa-miR-505-3p, hsa-miR-506-3p,
hsa-miR-507, hsa-miR-508-5p, hsa-miR-5088-3p, hsa-miR-509-3-5p, hsa-miR-509-5p, hsa-miR-5092, hsa-miR-5100, hsa-miR-512-3p, hsa-miR-512-5p, hsa-miR-513a-3p, hsa-miR-513c-3p, hsa-miR-515-5p, hsa-miR-5189-5p, hsa-miR-518c-5p, hsa-miR-5195-3p, hsa-miR-5196-3p, hsa-miR-5196-5p, hsa-miR-519a-3p, hsa-miR-519b-3p, hsa-miR-519c-3p, hsa-miR-519d-3p, hsa-miR-519d-5p, hsa-miR-519e-5p, hsa-miR-520a-3p, hsa-miR-520b-3p,
hsa-miR-520c-3p, hsa-miR-520d-3p, hsa-miR-520e-3p, hsa-miR-524-5p, hsa-miR-526b-3p, hsa-miR-526b-5p, hsa-miR-532-5p, hsa-miR-539-3p, hsa-miR-541-3p, hsa-miR-541-5p, hsa-miR-543, hsa-miR-545-3p, hsa-miR-548a-3p, hsa-miR-548ac, hsa-miR-548ae-3p, hsa-miR-548ah-3p, hsa-miR-548ah-5p, hsa-miR-548aj-3p, hsa-miR-548am-3p, hsa-miR-548aq-3p, hsa-miR-548ar-3p, hsa-miR-548av-3p, hsa-miR-548az-3p, hsa-miR-548bb-3p, hsa-miR-548c-3p,
hsa-miR-548d-3p, hsa-miR-548e-3p, hsa-miR-548f-3p, hsa-miR-548h-3p, hsa-miR-548j-3p, hsa-miR-548m, hsa-miR-548o-3p, hsa-miR-548x-3p, hsa-miR-548z, hsa-miR-557, hsa-miR-5579-5p, hsa-miR-5580-5p, hsa-miR-5582-3p, hsa-miR-5582-5p, hsa-miR-5583-3p, hsa-miR-5584-3p, hsa-miR-5585-3p, hsa-miR-5588-5p, hsa-miR-561-3p, hsa-miR-5684, hsa-miR-5685, hsa-miR-5695, hsa-miR-5696, hsa-miR-5697, hsa-miR-5698,
hsa-miR-5701, hsa-miR-5706, hsa-miR-576-3p, hsa-miR-576-5p, hsa-miR-5787, hsa-miR-579-3p, hsa-miR-586, hsa-miR-590-3p, hsa-miR-593-3p, hsa-miR-598-3p, hsa-miR-605-3p, hsa-miR-607, hsa-miR-6077, hsa-miR-6079, hsa-miR-608, hsa-miR-6081, hsa-miR-6083, hsa-miR-6085, hsa-miR-6089, hsa-miR-612, hsa-miR-6125, hsa-miR-6126, hsa-miR-6127, hsa-miR-6129, hsa-miR-6130,
hsa-miR-6132, hsa-miR-6133, hsa-miR-6134, hsa-miR-6165, hsa-miR-619-3p, hsa-miR-623, hsa-miR-624-3p, hsa-miR-626, hsa-miR-627-3p, hsa-miR-627-5p, hsa-miR-630, hsa-miR-642a-5p, hsa-miR-649, hsa-miR-6499-3p, hsa-miR-6500-3p, hsa-miR-6504-5p, hsa-miR-651-3p, hsa-miR-6511a-3p, hsa-miR-6511a-5p, hsa-miR-6511b-3p, hsa-miR-6511b-5p, hsa-miR-6512-3p, hsa-miR-6512-5p, hsa-miR-6515-3p, hsa-miR-654-3p,
hsa-miR-654-5p, hsa-miR-655-3p, hsa-miR-660-3p, hsa-miR-661, hsa-miR-663a, hsa-miR-664b-3p, hsa-miR-665, hsa-miR-668-5p, hsa-miR-670-3p, hsa-miR-6715a-3p, hsa-miR-6715b-3p, hsa-miR-6716-5p, hsa-miR-6720-5p, hsa-miR-6721-5p, hsa-miR-6722-3p, hsa-miR-6722-5p, hsa-miR-6728-3p, hsa-miR-6731-3p, hsa-miR-6733-5p, hsa-miR-6737-5p, hsa-miR-6739-5p, hsa-miR-6741-3p, hsa-miR-6744-5p, hsa-miR-6747-5p, hsa-miR-6749-3p,
hsa-miR-6751-5p, hsa-miR-6752-5p, hsa-miR-6754-3p, hsa-miR-6756-3p, hsa-miR-6756-5p, hsa-miR-6758-5p, hsa-miR-6761-3p, hsa-miR-6764-3p, hsa-miR-6764-5p, hsa-miR-6765-3p, hsa-miR-6766-5p, hsa-miR-6767-3p, hsa-miR-6768-3p, hsa-miR-6769a-5p, hsa-miR-6769b-5p, hsa-miR-6770-5p, hsa-miR-6771-3p, hsa-miR-6772-3p, hsa-miR-6777-3p, hsa-miR-6779-5p, hsa-miR-6780b-5p, hsa-miR-6783-5p, hsa-miR-6784-3p, hsa-miR-6787-3p, hsa-miR-6787-5p,
hsa-miR-6791-3p, hsa-miR-6792-3p, hsa-miR-6794-3p, hsa-miR-6794-5p, hsa-miR-6798-5p, hsa-miR-6799-5p, hsa-miR-6801-5p, hsa-miR-6802-3p, hsa-miR-6803-5p, hsa-miR-6808-5p, hsa-miR-6809-3p, hsa-miR-6809-5p, hsa-miR-6811-5p, hsa-miR-6812-3p, hsa-miR-6812-5p, hsa-miR-6813-5p, hsa-miR-6814-5p, hsa-miR-6815-3p, hsa-miR-6816-5p, hsa-miR-6817-3p, hsa-miR-6818-3p, hsa-miR-6819-3p, hsa-miR-6819-5p, hsa-miR-6820-5p, hsa-miR-6824-3p,
hsa-miR-6824-5p, hsa-miR-6825-5p, hsa-miR-6827-5p, hsa-miR-6829-3p, hsa-miR-6830-3p, hsa-miR-6832-3p, hsa-miR-6833-3p, hsa-miR-6833-5p, hsa-miR-6835-5p, hsa-miR-6836-3p, hsa-miR-6836-5p, hsa-miR-6837-3p, hsa-miR-6838-5p, hsa-miR-6839-5p, hsa-miR-6840-3p, hsa-miR-6842-3p, hsa-miR-6842-5p, hsa-miR-6845-3p, hsa-miR-6849-3p, hsa-miR-6851-5p, hsa-miR-6857-5p, hsa-miR-6860, hsa-miR-6862-3p, hsa-miR-6867-5p, hsa-miR-6868-3p,
hsa-miR-6868-5p, hsa-miR-6870-5p, hsa-miR-6873-3p, hsa-miR-6873-5p, hsa-miR-6875-3p, hsa-miR-6876-3p, hsa-miR-6877-3p, hsa-miR-6879-5p, hsa-miR-6880-3p, hsa-miR-6882-5p, hsa-miR-6884-5p, hsa-miR-6885-3p, hsa-miR-6888-3p, hsa-miR-6892-3p, hsa-miR-6893-3p, hsa-miR-6893-5p, hsa-miR-6895-3p, hsa-miR-7-5p, hsa-miR-7110-3p, hsa-miR-7110-5p, hsa-miR-7111-5p, hsa-miR-7151-3p, hsa-miR-7155-5p, hsa-miR-7157-5p, hsa-miR-7160-5p,
hsa-miR-744-5p, hsa-miR-7515, hsa-miR-761, hsa-miR-762, hsa-miR-765, hsa-miR-766-3p, hsa-miR-769-5p, hsa-miR-7703, hsa-miR-7854-3p, hsa-miR-8056, hsa-miR-8061, hsa-miR-8063, hsa-miR-8072, hsa-miR-8080, hsa-miR-8083, hsa-miR-873-5p, hsa-miR-889-3p, hsa-miR-892a, hsa-miR-892c-3p, hsa-miR-9-3p, hsa-miR-9-5p, hsa-miR-922, hsa-miR-924, hsa-miR-92a-2-5p, hsa-miR-92a-3p,
hsa-miR-92b-3p, hsa-miR-93-3p, hsa-miR-93-5p, hsa-miR-935, hsa-miR-936, hsa-miR-939-3p, hsa-miR-939-5p, hsa-miR-940, hsa-miR-942-5p, hsa-miR-9500, hsa-miR-96-5p, hsa-miR-98-5p

microRNA set: Notch signaling pathway (GO:0007219)
